# Pancreatic Diseases

Organism: Homo sapiens
Source: DisGeNET, all sources
Class: Disease or Syndrome

Score 0.3 or more (6):
AGER, ALB, HMOX1, LEPR, POMC, SPP1

Score 0.1 to 0.3 (1):
CFTR

Score below 0.1, mostly text-mined (93):
SCT, SPINK1, TP53, CDKN2A, CEL, GPC1, HRAS, CEACAM5, CHGA, ABCC2, NQO1, IAPP, CXCL8, KRAS, KRT19, UGT1A7, EHMT1, H3P10, NAT1, NAT2, ABO, ABCD1, AVP, AZU1, BDNF,
CD14, ENTPD1, CDX2, CEACAM3, CEACAM7, CHGB, CHI3L1, CLU, CPA1, CRYZ, CTSE, DSPP, SLC26A2, EPHX1, GCG, GLP1R, GP2, GSTM1, GSTM2, HGF, IL6, IL18, LGALS1, LGALS3, SMAD4,
MDM4, ABCC1, MSH3, NPTX2, NTSR1, P2RX7, PKD1, PKD2, PPY, PRKCA, PRKCB, PRSS2, PSG2, RPLP2, RPS27A, CXCL5, SFRP1, SLC5A2, TPM2, UBC, VEGFA, TRPV1, TFPI2, SLC25A13, AKR1A1,
STK25, CELA3B, SMUG1, SLCO1B3, IL22, SBDS, PTRH2, RCBTB1, TIGAR, KLHL1, SAV1, DTD1, PRRT2, SLC26A9, GOLGA6A, MIR224, ZGLP1, SYCE1L

UMLS: C0030286
